Recurrent peripheral facial palsy
Homo sapiens, Enrichr library Rare Diseases AutoRIF ARCHS4 Predictions

Set type: genes associated with a disease
Resource: https://amp.pharm.mssm.edu/geneshot/

Genes (200):
ABCA2, ABCD1, ABCG8, ACAA1, ACADVL, ACOX2, ACSS2, AGFG2, AGPAT3, AGT, AGXT, AKT1, ALB, ALDH4A1, AMBP, ANAPC2, ANG, ANXA6, AP1B1, AP2M1, APH1A, APOA5, APOC1, APOC2, APOC3,
APOC4-APOC2, APOH, ARFGAP1, ASGR2, ATRN, ATXN7L3, BCL2L2, BOK, BTBD2, C1orf115, C1S, C2, C2orf72, C3, C4A, CAPNS1, CD81, CDC42BPB, CENPB, CEP170B, CERS2, CFB, CHPF, CIC, CLCN7,
CLIP2, CLPTM1, CLSTN3, CLUH, CORO1B, CPB2, CTIF, CYB5R3, CYP2D6, DAB2IP, DNAJB2, DPP7, ENTPD6, EPHX1, EPS8L2, ERF, F11, F12, F2, F7, FABP1, FASTK, FGL1, FLII, FTCD,
G6PC1, GAA, GANAB, GLTPD2, GLUD1, GLYCTK, GNA11, GNB1, GNB2, GRINA, HAO1, HDLBP, HNF4A, HPN, HPR, IGSF8, INF2, INTS1, ITIH1, ITIH3, ITPK1, KHK, KIAA2013, KNG1, LAMB2,
LAMP1, LASP1, LGALS3BP, LMF2, LRP5, MAN1B1, MAP3K11, MAT1A, MGAT1, MGAT4B, MINK1, MLXIPL, MOGS, MST1, MST1P2, MTSS2, MYO1C, NAGLU, NBL1, NDST1, NECTIN2, NFE2L1, NOMO1, NR1H4, NR1I2,
NUCB1, OAF, OGFR, ORM1, ORM2, OTC, P4HB, PAH, PC, PCK2, PCNX3, PCYT2, PEPD, PFKL, PIP5K1C, PLEKHM2, PLG, PLOD3, PLXNB2, PLXND1, POR, PPP6R2, PRKCSH, PROC, PRODH2,
PTPA, PTTG1IP, RAB5C, RHOC, RP4-608O15.3, RRBP1, RTKN, RUSF1, SAA4, SBF1, SCAF1, SCYL1, SDF4, SEC16B, SEC61A1, SELENOP, SEMA4G, SERPINA1, SERPINA4, SERPINC1, SERPIND1, SERPINF1, SERPINF2, SERPING1, SLC12A4,
SLC17A9, SLC22A7, SLC26A1, SLC27A4, SLC2A2, SLC38A10, SLC38A3, SLC39A7, SLC4A2, SLC66A2, SMG5, SREBF2, SURF4, TAOK2, TBC1D9B, TF, TM4SF5, TMBIM1, TMEM214, TMEM259, TMEM63B, TOLLIP, TTYH3, VTN, ZC3H7B
